Organism: Homo sapiens
Source: UniBind robust binding sites (part 4 of 10)
Method: ChIP-seq peaks with a well-placed motif match, within 1000 bases of a transcription start site; from most of the collection's experiments

Genes with a site, most supported first, continued:
CALCA, MRGPRX3, SAA2, RNA5SP333, SAA2-SAA4, DGKZ, ZDHHC5, TRPT1, SLC22A11, BATF2, FOSL1, CLCF1, ENSG00000256514, AP003419.3, MIR3165, PAAF1, LINC02757, AP003059.2, MIR4490, SLN, HSPB2, HSPB2-C11orf52, ENSG00000289553, MIR100, ROBO4,
B4GALNT3, ENSG00000255958, IQSEC3P2, PLEKHA5, ETFRF1, ENSG00000255951, ENSG00000276058, AC025031.4, SMARCD1, ENSG00000257894, MTERF2, RPLP0, PXN-AS1, GJB2, KBTBD6, KBTBD6-DT, LINC01038, LOC100419912, TRD-AS1, LRP10, IPO4, AL136295.17, CFL2, PYGL, PPM1A,
MED6, ACOT6, DICER1, LINC02914, AL160313.2, EVL, TEDC1, C15orf62, TTBK2, AC013452.2, ENSG00000259370, ENSG00000261606, PSTPIP1, LINGO1-AS2, MESD, AKAP13, ENSG00000259195, AC012409.4, AL031716.1, PRSS22, AC003965.2, HCFC1R1, THOC6, ENSG00000288935, AC012676.3,
BMERB1, APOBR, MIR762HG, MIR4519, ENSG00000260818, MMP15, ENSG00000260186, ENSG00000260914, SLC7A5, ENSG00000198211, MC1R, AC099684.3, ENSG00000212163, ENSG00000263312, NLRP1, TXNDC17, LINC02090, AC104024.3, LOC124904114, ENSG00000227543, RPL9P30, UTP6, ENSG00000225582, CSF3, ENSG00000265799,
ATXN7L3, ATXN7L3-AS1, NMT1, DCAKD, RN7SL622P, AMZ2, AC087749.2, RHBDF2, AC015802.7, TBC1D16, ENSG00000185168, NPLOC4, EPB41L3, ENSG00000288939, VAPA, RNU6-316P, MIR320C1, GAREM1, LOC112268208, MAPRE2, SLC14A2, AC004528.1, ENSG00000267317, ENSG00000105694, FZR1,
AC005339.1, COL5A3, EPHX3, MRPL34, RN7SL513P, ENSG00000268455, LOC124904695, ENSG00000252230, AC243960.3, ENSG00000289298, ZNF225-AS1, RN7SL836P, NANOS2, HIF3A, SPHK2, NTF4, OSCAR, LENG1, AC245036.5, MIR7975, ISOC2, SH3YL1, ACP1, AC018685.2, ENSG00000277035,
RASGRP3, COX7A2L, ENSG00000229805, ENSG00000232228, CCT7, MOB1A, NPAS2, ENSG00000289077, RPS6P3, AC010982.2, ENSG00000230993, SFT2D3, ENSG00000224231, ENSG00000213201, AC018731.1, GALNT13, AC005042.2, ENSG00000231646, HECW2-AS1, AC010731.2, AC073321.1, ENSG00000228670, MIR5702, SCYGR6, ENSG00000230385,
ENSG00000279218, MLPH, ENSG00000289261, KIF1A, ENSG00000289556, NRSN2-AS1, ENSG00000224711, DSTN, SEC23B, ENSG00000230492, ERGIC3, WFDC2, ENSG00000124097, PCK1, MIR1-1HG, AL450469.1, YTHDF1, ENSG00000279610, ENSG00000226580, LOC105372753, MAP3K7CL, TIAM1, RCAN1, SH3BGR, S100B,
PARP4P3, LINC01634, ENSG00000235617, AC007731.3, GUCD1, SNRPD3, SNORD125, ENSG00000280968, POLR2F, C22orf23, AL008718.2, ENSG00000236867, CMTM6, RNA5SP128, ITGA9-AS1, CTDSPL, ENSG00000290076, TRAK1, ENSG00000271192, AC124045.1, LINC02009, TLR9, SNORD19, ENSG00000252787, ENSG00000280904,
AC012557.2, LINC00994, ARL6IP5, ENSG00000242365, PDLIM1P4, TIMMDC1, ENSG00000272662, ENSG00000239405, ENSG00000290241, ACAD9, UBA5, RNA5SP144, PLSCR4, LOC101928105, ENSG00000276055, DHX36, PLD1, TNFSF10, LINC02068, PEX5L, B3GNT5, LOC107986163, P3H2, ENSG00000271483, STX18,
STX18-AS1, JAKMIP1-DT, TADA2B, AC092546.1, ENSG00000288073, EXOC1-AS1, LOC100422020, JCHAIN, PPBPP1, AC124016.2, ENSG00000250546, MEPE, SPP1, CYP2U1-AS1, SNHG8, LINC01365, LOC124900775, AC109927.2, C4orf51, FNIP2, ING2-DT, ANKH, ZBTB35, TRIM23, ENSG00000242602,
MIR4804, HEXB, ADGRV1, CEP120, CDC42SE2, SPINK13, ABLIM3, RBM22, SLU7, ENSG00000253968, RNF130, AL034376.2, STMND1, RNF144B, SLC17A1, H1-2, H2AC11, HLA-K, LOC124900227, RNY4P10, CIMIP3, GUCA1ANB-GUCA1A, RRP36, RNU6-411P, SLC22A16,
ENSG00000289925, ENSG00000277408, LOC100421775, LOC124901426, PLEKHG1, CYP2W1, EIF2AK1, SUN3, LOC124901656, POR, MIR4651, RNU6-863P, ENSG00000290729, MBLAC1, AC073842.2, PILRA, NAPEPLD, ENSG00000243193, ENSG00000226965, IMMP2L, ZNF277, ASB15-AS1, AKR1B1, WDR91, ENSG00000290805,
RNU6-1154P, ENSG00000271537, ENSG00000215311, UBE3C, ENSG00000254104, FDFT1, ENSG00000289145, HRURF, TNFRSF10A, TNFRSF10A-DT, PPP2R2A, AC011726.2, PLPP5, ENSG00000289104, NKX6-3, ASNSP1, ENSG00000289275, GGH, AC009446.1, ENSG00000253429, AP001330.1, RRM2B, ENSG00000246263, SQLE, SQLE-DT,
OPLAH, ZNF250, ENSG00000281769, BNC2, AL591222.1, TRBV25OR9-2, ENSG00000180071, ENSG00000204860, AL445584.2, LOC100420008, ENSG00000235298, FAM120AOS, ENSG00000228174, C9orf152, ENSG00000259953, ENSG00000230185, INIP, ENSG00000236146, SURF4, AL807752.5, NRARP, ENSG00000223498, DDX3X, ZNF674-AS1, ZNF674,
CFP, ERAS, KANTR, AL591212.1, ENSG00000235416, DIAPH2-AS1, NKAP, AL031848.2, ENSG00000232912, ENSG00000271264, CTNNBIP1, ENSG00000215785, TARDBP, CNR2, ENSG00000229786, ENSG00000290006, TRNP1, TENT5B, ENSG00000231468, ZBTB8A, LINC02811, RPL21P20, AC104170.2, CZIB, CZIB-DT,
AC119800.1, LINC01758, AL513166.1, PTGFR, RPF1, HS2ST1, CDC14A, ENSG00000228420, CYMP-AS1, ENSG00000270780, RNVU1-15, LCE2A, GBA1LP, SPTA1, RASAL2, ENSG00000230124, ASPM, ENSG00000287989, ENSG00000290125, CSRP1-AS1, NAV1, ENSG00000226843, LYPLAL1, LYPLAL1-DT, DISP1,
FBXO28, ENSG00000213032, TAF5L, MIR4428, ENSG00000224014, OR2T10, ZMYND11, AL441943.1, PRTFDC1, AL512598.1, LINC00836, LINC02652, NRP1, SEPTIN7P9, ENSG00000289487, DNAJC12, RN7SKP202, VPS26A, GNAI2P2, AL157400.4, ENTPD1, AL365273.1, CWF19L1, PDCD11, ATP5MK,
AC063960.1, STK32C, ART1, ENSG00000254719, TEAD1-AS1, ENSG00000255505, ENSG00000255443, ENSG00000274150, GLYATL1, MTA2, RN7SL596P, SYVN1, ENSG00000290057, ENSG00000289883, B4GAT1-DT, ENSG00000256349, PC, ENSG00000227834, OR2AT1P, NDUFC2, NDUFC2-KCTD14, ENSG00000245552, RPL21P96, ENSG00000255221, ENSG00000290797,
NPAT, ENSG00000270423, MIR4491, C11orf52, NXPE2, POU2F3, RPL34P23, SLC6A12, NCAPD2, MRPL51, ENSG00000285238, RPS20P28, LINC02366, GPRC5D-AS1, C12orf71, ENSG00000255760, ENSG00000289310, ENSG00000269514, AC024257.1, CCNT1, AAAS, HOXC13, LINC02381, CD63, ENSG00000257384,
LNCOG, SNRPGP20, LOC124903074, USP44, RNA5SP369, SELPLG, DAO, LOC124900323, OASL, P2RX7, VPS33A, ENSG00000256861, ENSG00000280444, LINC02375, ENSG00000234685, ENSG00000262619, ENSG00000237263, KCTD4, SIAH3, UTP14C, NEK3, ENSG00000289644, LINC00347, ENSG00000235879, FGF14-IT1,
FGF14-AS2, ENSG00000259060, SLC22A17, RNA5SP383, LOC124903413, RNU6-7, AL161665.2, AL121790.2, AL365295.1, LOC646548, COX16, MAP3K9-DT, ENSG00000258769, CPSF2, RPSAP4, ENSG00000270591, IGHD2-15, SNORD115-48, TGM7, AC009852.1, ENSG00000231169, AC090518.1, SNORD3P1, PCLAF, ENSG00000259316,
RNU6-549P, LINC01169, RNU6-1, SKOR1-AS1, MIR631, C15orf40, ENSG00000288850, ENSG00000260608, ENSG00000286505, NTRK3, UNC45A, TARS3, HMOX2, ENSG00000262097, MPV17L, ENSG00000261130, CCP110, RABEP2, ZNF768, ENSG00000278922, ENSG00000288983, AC009088.2, ZNF843, PLEKHG4, LOC100420066,
ENSG00000279412, DUXB, ENSG00000261471, AC025280.1, ZNF469, ZNF778-DT, ENSG00000197912, METTL16, HASPIN, RN7SL774P, KIAA0753, LOC122526780, SPEM2, ALOXE3, GSDMB, KRTAP4-5, KRTAP29-1, RAB5C, ENSG00000267261, ENSG00000267658, DBF4B, AC005180.1, GOSR2, ENSG00000261886, ENSG00000262633,
ITGB3, ENSG00000259753, AC004477.3, ENSG00000278963, AC004584.3, RNF126P1, AC015813.1, MIR6868, ST6GALNAC1, LGALS3BP, CBX8, BAHCC1, AC132938.2, ENSG00000267239, ROCK1, KCTD1, U3, MIR924HG, SETBP1, ENSG00000279366, LOC105372126, AC090337.2, RPS2P6, ENSG00000235297, MIER2,
PRTN3, GPX4, ATP8B3, ZNF57, SIRT6, PLIN4, GTF2F1, ENSG00000214347, SH2D3A, TGFBR3L, ENSG00000237273, CYP4F3, TMEM38A, SMIM7, ENSG00000268790, PDE4C, RN7SL155P, ATP13A1, RPSA2, LINC01531, ARHGAP33, ENSG00000267375, SARS2, MRPS12, AC011500.3,
GSK3A, ENSG00000279539, PRR19, QPCTL, DHX34, ENSG00000288827, ENSG00000287001, SMIM47, MBOAT7, TSEN34, ZNF582, ZNF582-DT, SLC27A5, AC113607.1, ENSG00000236008, ENSG00000233747, CENPO, PTRHD1, ENSG00000217718, TMEM214, ALK, RPL7P12, PPP1R21, PNPT1, ETAA1,
PLEK, ENSG00000203395, SNRNP27, ENSG00000287250, ENSG00000271536, DOK1, LINC01293, MRPL35, ENSG00000235186, ZNF514, ZNF2, ENSG00000289685, SNRNP200, NEURL3, TMEM131, LINC02611, AC079447.1, C2orf15, ENSG00000235319, ENSG00000234398, LINC03124, EPC2, LINC01818, KCNJ3, AC061961.1,
ENSG00000286530, RN7SKP152, RN7SL813P, NRAL, AKAP19, SATB2, CFLAR-AS1, SNORD51, SNORA41, snoZ196, DOCK10, AC009407.1, ARMC9, NEU2, AC005538.3, COPS8-DT, LINC02610, AC012485.1, RN7SL555P, ENSG00000230990, MACROD2, LOC613266, CST7, ENTPD6, MAPRE1,
BPIFB4, RN7SL615P, SYS1, RNU4ATAC7P, HELZ2, OPRL1, RGS19, AF212831.1, AP000432.1, ENSG00000271486, AP000254.2, AP001476.3, Z93930.2, ASCC2, SEC14L4, MIEF1, ENSG00000235159, ENSG00000289044, LOC124905142, CRBN, CCDC174, RN7SL4P, GALNT15, CMC1, XYLB,
ZNF620, CCR1, PRKAR2A, PRKAR2A-AS1, ARHGEF3, PTPRG-AS1, ENSG00000241101, ENSG00000242741, PROS1, NXPE3, MIR8076, COX17, AC126182.3, ENSG00000242531, WDR5B-DT, SLC12A8, ARMC8, AADACL2, ENSG00000240875, RNU6-315P, RNU6-348P, MCCC1, AC112907.3, AC068295.1, AC092941.2,
LPP, RPL31P64, SDHAP2, AC097382.3, RNU6-838P, LNX1, ENSG00000250646, AC069307.1, LOC101927237, RCHY1, ENSG00000286124, CISD2, AC098798.1, NDST3, SNORA24, LOC124900774, LOC102724700, FSTL5, LOC100288073, AC084724.1, LINC02275, SAP30-DT, ENSG00000286256, MIR3945HG, ICE1,
ICE1-DT, LINC02236, BASP1, BASP1-AS1, RNU6-760P, WDR70, ENSG00000248587, CCL28, AC008808.2, AC091860.2, RNU6-299P, CAB39P1, TBCA, ENSG00000251675, RNU6-448P, LYSMD3, LNPEP, PAM, ENSG00000253224, LOC105379130, ATG12, AP3S1, ENSG00000250678, CCDC192, RNU6-1148P,
MATR3, PCDH1, YIPF5, ADRB2, ENSG00000286331, MIR1303, RNU2-48P, LOC105377724, FGFR4, LINC00847, HEIH, AC008443.4, FOXQ1, LOC101928253, AL008729.2, RNU6-793P, RPL21P61, LOC105374974, RNU6-1060P, ENSG00000289368, H4C11, ZSCAN16, RNF5, ENSG00000223457, RPS10,
RPS10-NUDT3, RAB44, ENSG00000218986, UNC5CL, FRS3, AL512347.1, GCM1, ENSG00000218261, KILH, ZC3H11C, ENSG00000227706, AL713998.4, TBX18, ENSG00000220505, FAXC, ENSG00000219703, ENSG00000286299, NCOA7-AS1, RNA5SP217, KIAA0408, TMEM244, Z84486.1, LINC02539, SMIM28, ENSG00000285991,
ESR1, SYNE1, TMEM242, ENSG00000271040, ENSG00000112541, LOC101929297, AL023775.2, LINC01558, INTS15, PHF14, DNAH11, LOC105375268, FIGNL1, ENSG00000290114, ENSG00000287699, ZNF736, ENSG00000286456, RN7SL625P, ENSG00000105793, ENSG00000280440, BET1, MIR591, TAC1, CPED1, SVOPL,
ENSG00000223721, ENSG00000242703, DENND11, CNTNAP2, TNFRSF10B, TNFRSF10B-AS1, AC104561.4, AC068672.3, ENSG00000253232, ENSG00000289921, PPP1R42, CASC9, HNF4G, ENSG00000254352, RPS5P5, RAD54B, ENSG00000229625, ANGPT1, EMC2, RNU4-37P, AC037486.1, RNU6-628P, LINC00964, LOC105375743, LY6D,
AC083841.2, AL158832.1, LINC02851, LINC01235, ENSG00000288556, DMRTA1, ACO1, ENSG00000288571, TJP2, C9orf85, ENSG00000270954, QNG1, ISCA1, FAM120A, AL133477.3, ELP1, ABITRAM, LHX6, ENG, NUP214, LOC124902301, AGPAT2, ENSG00000270259, ARSF, ACE2-DT,
SYAP1, LOC101928389, GPR34, NDP, ENSG00000283743, RNA5SP503, SSX7, ENSG00000228354, RNA5SP507, RPS4X, CHIC1, MAP2K4P1, NEXMIF, APOOL, ENSG00000289923, Z82195.3, MTND2P28, MTND1P23, MIR6728, MIR34AHG, LNCTAM34A, MIR3917, MIR1976, ENSG00000231344, AL354919.2,
DMRTA2, AL049637.2, TTC4, PARS2, AL353681.1, AL445205.1, CACHD1, DNAJB4, AC103591.3, ADGRL2, ENSG00000224466, AC104836.1, ENSG00000223896, SLC44A3-AS1, SLC35A3, EXTL2, AC104506.1, PTPN22, ENSG00000225650, AL365318.1, RNVU1-2A, RPL6P31, S100A11, S100A2, SLC39A1,
RNU6-179P, PKLR, ETV3, PYHIN1, RPS23P10, ENSG00000230739, LOC101928565, ENSG00000285622, ENSG00000234604, FMO6P, SNORA63, CAMSAP2, LINC01353, LOC105371689, ESRRG, BPNT1, MTARC1, ENSG00000286231, H2AC25, AL356361.2, FMN2, RPL32P23, LOC105376387, RNU6ATAC39P, ENSG00000235410,
PTER, RNU6-598P, ZNF33A, AL353801.1, ENSG00000223841, AC067751.1, MRPL35P2, RNA5SP319, C10orf55, AL138767.3, LOC105378415, CEP55, RNU6-657P, CC2D2B, MIR548E, ACSL5, PNLIPRP2, ENSG00000223455, FAM24B, C10orf88B, CHID1, FAM86GP, OR51E2, OR51C1, TRIM66,
MIR6124, LINC02682, ENSG00000290957, ENSG00000220204, IFTAP, RAG2, CSTPP1, AP003557.2, PRPF19, ENSG00000257052, TMEM179B, AP001160.3, PLAAT5, OTUB1, SF1, CFL1, CDK2AP2, ENSG00000289343, SHANK2, P2RY6, CREBZF, ENSG00000254699, TMEM135, AP003027.1, PTS,
ZBTB16, AP000462.1, KIRREL3-AS3, ENSG00000176654, SLC2A3, CLEC6A, ENSG00000290040, AC019209.1, AC009779.5, RAB5B, SUOX, MIR548C, MIR548Z, LINC02392, LTA4H, APPL2, ENSG00000258072, MIR4496, MVK, MMAB, ADAM1B, SPRING1, LOC124903037, ENSG00000250091, ENSG00000275689,
ENSG00000179141, ENSG00000289302, SUPT20H, FAM216B, ENSG00000232701, LINC00397, ENSG00000288552, LINC00460, AL161431.1, ENSG00000258541, AL355922.4, RPL13AP2, RNA5SP384, ARF6, ENSG00000258711, ENSG00000271075, FBXO34, FBXO34-AS1, LOC124903437, LOC100420096, ENSG00000258689, ENSG00000258740, CEP128, TRIP11, FAM181A,
FAM181A-AS1, SNORD107, GABRB3, ENSG00000137843, MIR626, MAPKBP1, GLDN, PIAS1, STRA6, SCAMP2, ENSG00000201510, CTSH, RAMAC, ENSG00000279945, RHCG, LINC01585, ENSG00000280304, HBZP1, EEF2KMT, AC009121.4, GPRC5B, RNU6-944P, ENSG00000260247, AC009133.4, KRABD5,
RNA5SP425, ENSG00000260828, RN7SL645P, ENSG00000246898, ENKD1, C16orf86, CHST4, RN7SKP190, OSGIN1, LINC02188, ANKRD11-AS3, DPEP1, RAP1GAP2, ZZEF1, CYB5D2, GABARAP, ENSG00000279641, DHRS7C, AC005410.2, NCOR1, ENSG00000260328, COPS3, AKAP10, OLA1P2, TLCD1,
ABHD15, ENSG00000267046, CCL5, KRT35, JUP, GHDC, STAT5A, AC018521.6, HOXB6, TAC4, AKAP1, CLTC, AC091271.1, MED13, SLC16A6, ARSG, ENSG00000266501, AC064805.1, MRPL38, SNORD1B, AC111170.1, ACTG1, ENSG00000288533, ENSG00000265907, L3MBTL4,
NDUFV2-AS1, RALBP1, ENSG00000263682, RPL21P128, AC091588.1, AC023983.1, HRH4, TRAPPC8, INO80C, ENSG00000267140, ENSG00000289891, SETBP1-DT, RAB27B, LMAN1, SERPINB5, SERPINB3, TEKTIP1, TBXA2R, ENSG00000267408, AC011491.2, AC020931.1, GET3, BRME1, CC2D1A, CLEC4OP,
DDA1, RN7SL70P, ZNF253, ZNF486, LINC00664, BNIP3P26, TSHZ3, ENSG00000267662, KCTD15, ZNF875, FBL, CEACAM19, FCGRT, AC010327.5, AC010327.7, ZNF132, ENSG00000269473, ENSG00000289300, ROCK2, MFSD2B, ITSN2, ENSG00000231655, SELENOI, GCKR, FNDC4,
WDR43, XDH, ARHGEF33, LINC02583, LOC124906002, ENSG00000284608, MSH2, VPS54, LINC01800, RN7SL604P, ANXA4, ENSG00000279201, RPL5P9, RNU6-395P, PLEKHB2, ARHGAP15, MIR6888, AC019197.1, TTC21B, HAT1, WIPF1, ENSG00000237380, AC006460.1, ENSG00000289698, LOC729532,
RPE, ABCA12, ENSG00000287498, SERPINE2, TRPM8, ACKR3, UBOX5, AL121890.3, AL136460.1, AL121772.3, BCL2L1, GDF5, AL023803.2, SNHG35, ZHX3, ENSG00000229892, ENSG00000237555, ENSG00000277611, GTSF1L, FITM2, SLC35H1, UBE2V1, ENSG00000235166, RTF2, LINC01716,
STX16, TCFL5, UCKL1-AS1, ABCC13, TMPRSS15, ENSG00000237138, ZBTB21, ENSG00000274225, ENSG00000288885, ENSG00000237835, IGKV3OR22-2, IGLV3-21, IGLV2-8, RN7SL268P, THOC5, HORMAD2, RNU6-564P, ENSG00000214161, MIR3200, DEPDC5, ENSG00000288777, ENSG00000291015, TTC38, Z98885.3, ITPR1,
SRGAP3-AS3, AC022382.1, FANCD2, ENSG00000291078, AC018495.1, ENSG00000228956, RPL31P18, ENSG00000186448, ENSG00000233509, CCR3, SEMA3B, MIR6872, SNORD69, SNORD19C, ITIH1, EOGT, MTHFD2P1, GTPBP8, AC074044.1, SLC41A3, SRPRB, AC080128.2, ENSG00000280399, AADAC, RPL21P42,
ENSG00000279305, SCHIP1, AC112770.1, LRRC77P, MAGEF1, EIF4A2, ENSG00000214145, MAEA, NELFA, HTT, ENSG00000282742, DHX15, MESTP3, AC068944.1, LOC100533708, BMP2K-DT, ENSG00000266270, NKX6-1, DMP1-AS1, ENSG00000252136, AP1AR, ENSG00000260526, ENSG00000250229, LINC01091, LOC101927259,
ENSG00000248456, NDUFC1, NAA15, NR3C2, MND1, ENSG00000287226, TMEM192, CYP4V2, ENSG00000279635, AC027335.1, TAS2R1, ENSG00000245662, ENSG00000188850, ENSG00000276214, HTR1A, AC093523.1, RN7SL153P, TNPO1, ENSG00000249157, RNU7-175P, ENSG00000250348, RN7SL208P, ENSG00000248909, RPS23, ENSG00000205464,
LDHBP3, ENSG00000272021, ERAP1, CAMK4, NREP-AS1, ENSG00000258864, ENSG00000250472, ENSG00000249026, ENSG00000249433, SEMA6A, LOC107986375, MIR4633, ENSG00000221562, RAD50, SNORA74A, SPATA24, PCDHA5, FGF1, ENSG00000249881, RBM27, RBM27-POU4F3, MARCOL, SMIM3, ENSG00000251018, DDX41,
ZFP2, ENSG00000249287, MCUR1-AS1, ENSG00000234261, AL357052.1, H3C1, H3C6, RNU6-471P, RN7SL471P, ENSG00000289203, MDC1, PHF1, MAPK14, PNPLA1, SAYSD1, DAAM2-AS1, ENSG00000270382, LINC00472, MIR30A, ENSG00000218732, EIF3EP1, ENSG00000235174, ENSG00000237234, TPD52L1, MAP7,
IL22RA2, AL355297.3, LPAL2, CHLSN, RNF216-IT1, BNIP3P42, CRCP, GTF2IP9, ENSG00000235090, ENSG00000259628, ENSG00000228928, ZNF394, SLC26A4, ZNF277-AS1, MET, RNU6-11P, RNY1P11, TMEM209, AC015987.1, TRIM24, TAS2R40, AC073342.2, OR2Q1P, OR2A25, ZNF212,
NUB1, ENSG00000217825, FAM86B3P, LOC100420053, ENSG00000255122, CSGALNACT1-AS1, ADAMDEC1, MIR6876, SLC20A2, ENSG00000286554, ENSG00000279881, CHD7, AC062004.1, ENSG00000261618, LOC100128548, EIF3H, KLHL38, ENSG00000271959, KIFC2, TMEM276-ZFTRAF1, TMEM276, PLGRKT, PDCD1LG2, KDM4C, ENSG00000291185,
LINC03041, MIR31HG, SPMIP6, RPL21P83, ABHD17B, RMI1, BX470209.2, SYK, ENSG00000289031, PTPDC1, LINC02603, FSD1L, RPL36AP35, ENSG00000271214, ENSG00000289735, TRAF1, RN7SL30P, SPTAN1, PTPA, RPL19P15, GEMIN8, ACOT9, ELK1, CXXC1P1, CLCN5,
WNK3, SPIN3, XIST, BTK, RPL36A, RPL36A-HNRNPH2, RNU6-587P, SOWAHD, XPNPEP2, SNORA70, AC011751.1, MRPL20, ATAD3B, MTHFR, CROCCP3, ENSG00000230068, GRHL3, FAM76A, LOC100422287, SMIM12, ARTN, AL391844.1, ECHDC2, LOC100652967, OMA1,
AL035411.3, INSL5, ENSG00000235200, GNG12-AS1, MIR1262, CASP3P1, MGC27382, IFI44, ENSG00000249237, CCN1, GBP5, LINC02788, DIPK1A, LINC01307, RNVU1-23, POLR3GL, ANKRD34A, RNVU1-7, RNVU1-22, RN7SL473P, CTSK, MINDY1, TIPE2, CREB3L4, RUSC1,
ENSG00000223503, MEF2D, AL590666.1, MNDA, AL590560.2, LINC01133, ENSG00000232879, FCER1G, ANKRD36BP1, SLC9C2, ANGPTL1, ENSG00000223847, ENSG00000213045, CD46, AL023754.2, GARIN4, ENSG00000231529, EPHX1, NUCKS1P1, NTPCR, B3GALNT2, LYST, LGALS8-AS1, PITRM1, RNU6-163P,
U8, AKR1C2, LINC02649, USP6NL, CACNB2, ENSG00000235020, RN7SKP37, ENSG00000285859, ENSG00000274242, ENSG00000290535, ENSG00000226808, ENSG00000231906, ZWINT, LOC124902546, ENSG00000225652, PRXL2A, AC010157.1, RN7SL78P, ENSG00000232229, AL391704.2, KIF11, HELLS, NFKB2, C10orf95-AS1, ENSG00000166272,
LOC124902567, MIR4482, BAG3, ENSG00000232823, FAM53B, ENSG00000289039, ENSG00000289633, MIR3944, ENSG00000229671, CD81, TSSC2, PARVA, ENSG00000254670, INSC, LDHA, GAS2, LINC02758, AL135934.1, LOC101928894, CHRM4, RNU6-899P, AP001363.2, AP001458.1, NAA40, MIR7155,
ENSG00000269038, ENSG00000277599, RCE1, TBX10, C11orf24, LOC105369363, ENSG00000260877, LINC02761, ENSG00000204529, ENSG00000290785, ENSG00000279304, ARHGAP42, BACE1-AS, AP000757.2, JAML, CXCR5, LOC101929227, PKNOX2, PKNOX2-DT, ACAD8, THYN1, COPS7A, AC125494.3, ENSG00000288814, C12orf57,
RNU7-1, MIR141, MIR200C, ENSG00000255356, CLEC4D, ENSG00000246115, RPSAP51, A2M, ENSG00000290042, ENSG00000257599, RPL7AP74, AC015540.1, AC090630.1, SPATS2, ENSG00000257464, LARP4, AC139768.1, SMAGP, KRT78, AC078778.1, PYM1, DGKA, NABP2, ENSG00000257953, AC107308.1,
LINC02421, LYZ, CCT2, MIR3913-1, MIR3913-2, ACSS3, ENSG00000289384, PGAM1P5, HSP90B1, RNU7-94P, RFX4, ISCU, FOXN4, FAM222A-AS1, TBX3-AS1, MAP1LC3B2, RNFT2, AC079949.1, AC079949.5, AC079949.2, ENSG00000265061, ENSG00000279146, ZNF605, LOC105370109, ENSG00000273628,
ENSG00000279393, HMGB1, AL161716.1, ENSG00000225221, TNFSF11, ENSG00000229303, LRRC63, ENSG00000233672, ENSG00000285323, ENSG00000217576, DIAPH3, RPL12P34, AL160396.2, TRAJ12, TRAJ11, TRAJ10, ENSG00000257126, ENSG00000258474, SPTSSA, BAZ1A, AL133163.3, MIA2-AS1, RPS29, NIN, AL133485.3,
ENSG00000258658, DACT1, MIR625, SLC39A9, ERH, PCNX1, AC004825.2, ENSG00000222604, TMED8, SAMD15, ENSG00000258752, FOXN3-AS1, CLMN, LINC02292, ATG2B, GSKIP, AL132796.2, RN7SL472P, CINP, TECPR2, SPG11, ATP8B4, LEO1, APH1B, ENSG00000275785,
PLEKHO2, ENSG00000249240, CILP, ENSG00000260109, PAQR5, LARP6, LOXL1, ENSG00000259581, ENSG00000287503, RCN2, TSPAN3, ZFAND6, UBE2Q2P2, MIR5009, NGRN, ENSG00000275674, ENSG00000258741, ENSG00000272888, ENSG00000258476, LINC02244, MSLNL, MIR4717, MGRN1, NUDT16L1, GSPT1,
MRTFB, TMC7, IGSF6, GTF3C1, KATNIP, FBXL19, FBXL19-AS1, ENSG00000260724, AC018558.3, ZNF423, RNA5SP426, LINC02128, FTO, AC007491.1, NUP93, CFAP69P1, SLC38A7, PDF, AC009120.5, ZNRF1, ENSG00000197943, HSBP1, ENSG00000288849, GINS2, URAHP,
PITPNA, TLCD2, ENSG00000275084, AC027045.2, COX10, COX10-DT, ENSG00000230647, RNASEH1P2, SLC5A10, FAM222B, ENSG00000290928, ENSG00000290858, KRTAP1-5, KRT36, STAT5B, TUBG1, RETREG3, RND2, ENSG00000228782, ENSG00000291120, HOXB13, ENSG00000251550, LOC101927253, AC007114.2, TSPOAP1,
RNF43, RNU1-108P, ENSG00000280852, USP32, MIR4524B, MIR4524A, ENSG00000265342, TMEM94, SPHK1, SCAT1, FOXK2, FN3KRP, AP005057.1, AP005262.2, LOC124904242, NAPG, AP002439.1, SERPINB4, AZU1, AC005954.1, SAXO5, ENSG00000290719, CNN1, PRKACA, UCA1,
AC008764.7, ENSG00000279977, AC010319.4, CCDC124, GDF15, UBA52, ZNF682, LINC01224, ENSG00000290058, CEP89, FAAP24, RN7SL154P, MIR5196, AC002398.1, ZNF461, NCCRP1, ENSG00000290609, AC006213.7, PVR, ENSG00000277748, CARD8, RPL18, FPR1, KIR3DP1, ZNF773,
AC012313.9, ENSG00000289941, LPIN1, AC008164.1, TTC32, ENSG00000271991, ENSG00000234207, RNU6-370P, TCF23, ENSG00000227938, LTBP1, CYP1B1, MTA3, EPCAM, ENSG00000234690, ENSG00000235369, AC012358.1, CCT4, RPL27P5, RPL11P1, PNO1, ENSG00000283586, NFU1, SNRPG, LOC102724497,
HK2, TMEM150A, PSD4, INSIG2, MTND5P28, GLI2, NIFKP9, MAP3K2, ENSG00000204399, ENSG00000274353, AC079584.2, ERMN, NOSTRIN, ENSG00000232555, ENSG00000237617, ENSG00000179997, RPL27AP3, COL3A1, ENSG00000229023, LINC01827, ANKRD44-IT1, AC079354.3, SNORD11, LOC100287498, RNU6-474P,
ZFAND2B, PAX3, CCDC140, ACSL3, MIR4439, PID1, NUCLEOLIN, RN7SL32P, ENSG00000219159, AL359916.1, FASTKD5, AL139350.1, AL158042.1, BFSP1, EEF1A1P34, ENSG00000234274, LOC100287792, MAFB, R3HDML, KRT18P4, AL035250.2, SLC2A4RG, DNAJC5, AP001464.1, BTG3-AS1,
APP, ADAMTS1, CCT8, AP000692.1, DYRK1A, AP001437.1, AP001437.2, ENSG00000205622, ENSG00000288842, PCBP3, AC007064.2, UBE2L3, CCDC116, TOP3B, ENSG00000227710, Z95115.2, PITPNB, TTC28-AS1, ENSG00000277460, AC004832.5, ENSG00000227813, TIMP3, Z82198.1, MPST, AL031587.3,
RPL3, SNORD43, ENSG00000288719, ENSG00000289160, RABL2B, AC087430.1, LOC105376944, LOC102723663, MTCO1P5, EOMES, OSBPL10-AS1, CNOT10, ENSG00000230067, LRRC2-AS1, SCAP, QRICH1, FAM107A, RN7SL863P, AC109129.1, DCBLD2, AC091212.1, MYH15, ENSG00000239280, ENSG00000240774, HACD2,
ENSG00000239523, OSBPL11, SLC9A9, LOC102724289, LINC00881, ENSG00000243044, ENSG00000241946, FAM43A, AC069213.1, ENSG00000290054, S100P, ENSG00000279859, RNA5SP152, CLNK, ENSG00000248238, ENSG00000248515, CCDC149, MIR1255B1, NSUN7, TXK, ENSG00000251111, PAICS, UGT2B10, PPEF2, ENSG00000242727,
SEPTIN11, ENSG00000289586, ANTXR2, COPS4, RPL21P49, DKK2, ENSG00000249519, ENSG00000249002, AC093752.2, LOC105377411, MFSD8, ABHD18, LINC02172, ENSG00000248924, ENSG00000285783, SMAD1-AS2, AC092435.1, SPATA4, LOC105377557, AGA-DT, CLDN24, AC122719.3, LINC02217, LINC02223, ENSG00000253940,
ENSG00000272086, MTREX, DHX29, AC106822.1, SREK1IP1, CWC27, ENSG00000229666, AK6, RAD17, TAF9, ENSG00000249743, ENSG00000251604, AC016550.2, MIR3660, ENSG00000278958, PGGT1B, AC008494.3, CDO1, SEMA6A-AS2, CTXN3, AC002428.1, WNT8A, PPP2R2B, CLMAT3, NIPAL4,
ENSG00000285868, ADAM19-AS1, LINC01932, ENSG00000253772, ENSG00000254373, RN7SL339P, CDHR2, NSD1, RPL21P60, ENSG00000228259, AC008443.9, GMDS-DT, LYRM4-AS1, ERVFRD-1, FAM8A1, RNU6-263P, BOLA2P3, ENSG00000214975, ENSG00000290055, ENSG00000235238, ENSG00000224312, ENSG00000237923, ENSG00000237775, HSPA1B, ENSG00000289829,
C2, ENSG00000244255, ENSG00000196301, ENSG00000218809, AL035701.1, ENSG00000278736, ENSG00000290804, ENSG00000243828, ENSG00000218483, ANKRD6, TSTD3P, POPDC3, SMPD2, PPIL6, RNF146, AL023806.4, RAET1M, AL139393.2, ENSG00000280057, BRAT1, AMZ1, RPL22P16, ICA1, ENSG00000229970, ENSG00000244239,
AC011287.1, RNA5SP228, ENSG00000226468, AC007349.3, ELMO1, TRGJP2, SEC61G, RN7SL43P, TYW1, GTF2I, GTF2I-AS1, AC079760.1, RNU6-10P, HEPACAM2, MIR3609, EFCAB10-AS1, HRAT17, CPA4, RPS3AP28, TRBV14, LINC00208, AC069185.1, PSD3, BIN3, LOC254896,
ENSG00000284956, AC087855.2, ASH2L, SMIM19, THAP1, ENSG00000286837, ENSG00000253186, ENSG00000253843, AC090539.1, LINC02984, AC068389.3, ENSG00000253711, ENSG00000253894, BHLHE22-AS1, RNU1-101P, LOC124900257, LY96, FABP4, ENSG00000237264, ENSG00000253374, E2F5, CA1, AC018442.2, SNX31, ENSG00000288945,
UTP23, AC021733.4, RNA5SP277, AC091563.1, TBC1D31, LINC00861, SOD1P3, ENSG00000253225, LOC124902026, ENSG00000291308, RPS3AP54, RN7SL123P, ENSG00000289185, PRSS3, ENSG00000237557, CDK20, LINC01508, ENSG00000237212, ZNF367, OR13C2, ENSG00000234323, OR1K1, NEK6, FXNP2, CIZ1,
MIR4673, HADHBP1, ENSG00000197582, AP1S2, BCLAF3, ENSG00000214111, UXT, UXT-AS1, ENSG00000279422, HUWE1, TEX11, GJB1, GCNA, MIR374A, MIR545, RTL3, TENT5D, DIAPH2, NOX1, DOCK11, ENSG00000237331, OR5BH1P, ZNF75D, LOC105373347, FAM87B,
ENSG00000290784, LINC02593, SCNN1D, ENSG00000272455, UTS2, RPL27P3, SLC2A5, PIK3CD, FBLIM1, MST1L, ALDH4A1, RN7SL304P, ENSG00000252190, LOC124900433, ARID1A, PTPRU, ENSG00000232768, KHDRBS1, EIF3I, AL109945.1, AK2, TRAPPC3, EDN2, MUTYH, AKR1A1,
RNF11, AL162430.2, ENSG00000230953, IFT25, LRRC42, PCSK9, L1TD1, RABGGTB, SNORD45C, SNORD45A, SAMD13, DDAH1, AC092807.2, LINC01140, PKN2-AS1, LOC128092251, ENSG00000289544, SLC44A3, RNU6-750P, ATXN7L2, AL355310.1, ENSG00000229020, AP4B1, ENSG00000187481, ENSG00000203855,
ZNF697, ENSG00000226067, RNVU1-31, RNVU1-8, TMOD4, HRNR, LOC101928059, THBS3-AS1, ENSG00000246203, OR6K6, ENSG00000289484, OR10J6P, ITLN1, DEDD, DDR2, FMO2, RABGAP1L-AS1, RNU6-307P, KIAA0040, RPS24P5, ENSG00000289099, APOBEC4, AL591504.1, AL591504.2, RGS2,
LINC00862, LOC124904582, ENSG00000232917, SYT14, NTRAS, ENSG00000289142, IBA57, COA6, ENSG00000235371, ENSG00000289628, LOC100130331, AHCTF1, AKR1C1, RNU2-24P, CSGALNACT2, CSGALNACT2-DT, FXYD4, ZNF32, ENSG00000236442, ZNF488, AC069547.2, SGPL1, ENSG00000289738, DNAJB12, SNX19P4,
LIPN, RRP12, ENSG00000288844, ENSG00000228657, ARL3, SFXN2, SH3PXD2A-AS1, CFAP43, FHIP2A, EIF3A, ENSG00000289126, RPL21P16, HMX3, C10orf143, AL592071.1, HBG1, HBG2, OR52U1P, SYT9-AS1, WEE1, LINC00958, PDE3B, MADD-AS1, ENSG00000254979, ENSG00000290827

Transcription factor: CEBPB (CCAAT enhancer binding protein beta)
